# SMN complex, U7 snRNA specific

Organism: Homo sapiens
Source: Harmonizome dataset CORUM Protein Complexes
Set type: protein complex
Association: protein-protein complex associations from curated complexes
Measurement: association by literature curation

Genes (7):
- LSM10 (LSM10, U7 small nuclear RNA associated)
- LSM11 (LSM11, U7 small nuclear RNA associated)
- SNRPB (small nuclear ribonucleoprotein polypeptides B and B1)
- SNRPD3 (small nuclear ribonucleoprotein D3 polypeptide)
- SNRPE (small nuclear ribonucleoprotein polypeptide E)
- SNRPF (small nuclear ribonucleoprotein polypeptide F)
- SNRPG (small nuclear ribonucleoprotein polypeptide G)

Link: http://mips.helmholtz-muenchen.de/genre/proj/corum/complexdetails.html?id=2757
